# HLA-B specific inhibitory MHC class I receptor activity

Organism: Mus musculus
Source: Gene Ontology annotations
Aspect: molecular function
Evidence codes: ISO sequence orthology

Combining with a MHC class I molecule of the HLA-B subclass to mediate signaling that inhibits activation of a lymphocyte.

Genes annotated directly (1):
- Pirb (paired Ig-like receptor B): enables, ISO

Identifier: GO:0030109
Parent terms: is a inhibitory MHC class I receptor activity
